new growing cell tip
Sus scrofa, Gene Ontology annotations

A cell tip that was newly formed at the last cell division, and that has started to grow after the cell has activated bipolar cell growth (i.e. in which new end take-off, NETO, has taken place). New end take-off is when monopolar cells initiate bipolar growth.

Identifier: GO:0035841
Synonyms: new cell tip after activation of bipolar cell growth; post-NETO new cell end; post-NETO new cell tip; post-new end take-off new cell tip
Parent terms: is a growing cell tip
Aspect: cellular component
Evidence codes: IEA electronic annotation

Genes annotated directly (1):
- GRM6 (glutamate metabotropic receptor 6): located in, IEA
